Organism: Homo sapiens
Source: Harmonizome dataset HMDB Metabolites of Enzymes
Set type: metabolite
Association: protein-metabolite associations by manual literature curation
Measurement: association by literature curation

Genes (34):
CPT1A, LPL, PNLIPRP1, MGLL, MTTP, PLB1, P4HB, CD36, APOA1, APOA5, PNPLA3, LIPF, APOC3, CPT2, LIPE, LIPA, MOGAT1, LIPG, MOGAT2, DGAT2, CES1, APOA4, SLC27A1, PNLIPRP2, CEL,
CPT1B, PNPLA4, APOE, DGAT1, LIPC, CETP, PNLIP, MOGAT3, APOB

Gene set: TG(24:1(15Z)/18:0/20:2n6)
Link: http://www.hmdb.ca/metabolites/HMDB51968
